hereditary progressive chorea without dementia
Homo sapiens, GenCC gene-disease validity submissions

Identifier: MONDO:0021011

Genes (1):
- NKX2-1 (NK2 homeobox 1): strong (autosomal dominant, Genomics England PanelApp)
